# DG(24:1n9/0:0/22:5n6)

Organism: Homo sapiens
Source: Harmonizome dataset HMDB Metabolites of Enzymes
Set type: metabolite
Association: protein-metabolite associations by manual literature curation
Measurement: association by literature curation

Genes (108):
- PRKCI (protein kinase C iota)
- PLCH1 (phospholipase C eta 1)
- TRPC7 (transient receptor potential cation channel subfamily C member 7)
- DGKI (diacylglycerol kinase iota)
- PLCD1 (phospholipase C delta 1)
- KSR2 (kinase suppressor of ras 2)
- UNC13C (unc-13 homolog C)
- PRKCG (protein kinase C gamma)
- PRKCZ (protein kinase C zeta)
- CDC42BPB (CDC42 binding protein kinase beta)
- DGAT2 (diacylglycerol O-acyltransferase 2)
- DAGLB (diacylglycerol lipase beta)
- PLPP2 (phospholipid phosphatase 2)
- RASSF1 (Ras association domain family member 1)
- PNLIPRP3 (pancreatic lipase related protein 3)
- PNPLA2 (patatin like domain 2, triacylglycerol lipase)
- PITPNM1 (phosphatidylinositol transfer protein membrane associated 1)
- PLCH2 (phospholipase C eta 2)
- DGKH (diacylglycerol kinase eta)
- MOGAT3 (monoacylglycerol O-acyltransferase 3)
- VAV3 (vav guanine nucleotide exchange factor 3)
- STAC3 (SH3 and cysteine rich domain 3)
- PRKCD (protein kinase C delta)
- RAF1 (Raf-1 proto-oncogene, serine/threonine kinase)
- RASGRP2 (RAS guanyl releasing protein 2)
- PNLIPRP2 (pancreatic lipase related protein 2 (gene/pseudogene))
- TRPC6 (transient receptor potential cation channel subfamily C member 6)
- PNPLA4 (patatin like domain 4, phospholipase and triacylglycerol lipase)
- PLPP1 (phospholipid phosphatase 1)
- SGMS1 (sphingomyelin synthase 1)
- BRAF (B-Raf proto-oncogene, serine/threonine kinase)
- DAGLA (diacylglycerol lipase alpha)
- DGKQ (diacylglycerol kinase theta)
- CDS1 (CDP-diacylglycerol synthase 1)
- PRKCQ (protein kinase C theta)
- RAPGEF2 (Rap guanine nucleotide exchange factor 2)
- PLEKHM1 (pleckstrin homology and RUN domain containing M1)
- GAL3ST1 (galactose-3-O-sulfotransferase 1)
- PRKD1 (protein kinase D1)
- PGS1 (phosphatidylglycerophosphate synthase 1)
- GMIP (GEM interacting protein)
- PLEKHM3 (pleckstrin homology domain containing M3)
- PRKD2 (protein kinase D2)
- UNC13B (unc-13 homolog B)
- LPL (lipoprotein lipase)
- PLCB1 (phospholipase C beta 1)
- MOGAT2 (monoacylglycerol O-acyltransferase 2)
- TNS2 (tensin 2)
- LIPG (lipase G, endothelial type)
- PLCD3 (phospholipase C delta 3)
- SGMS2 (sphingomyelin synthase 2)
- ARAF (A-Raf proto-oncogene, serine/threonine kinase)
- PLCZ1 (phospholipase C zeta 1)
- ARHGAP45 (Rho GTPase activating protein 45)
- ARHGAP29 (Rho GTPase activating protein 29)
- DGKB (diacylglycerol kinase beta)
- PCYT1A (phosphate cytidylyltransferase 1A, choline)
- MYO9B (myosin IXB)
- PRKCB (protein kinase C beta)
- RASGRP1 (RAS guanyl releasing protein 1)
- KSR1 (kinase suppressor of ras 1)
- CIT (citron rho-interacting serine/threonine kinase)
- CDIPT (CDP-diacylglycerol--inositol 3-phosphatidyltransferase)
- PRKCE (protein kinase C epsilon)
- SLC27A1 (solute carrier family 27 member 1)
- PNLIP (pancreatic lipase)
- AWAT2 (acyl-CoA wax alcohol acyltransferase 2)
- DGKK (diacylglycerol kinase kappa)
- AGK (acylglycerol kinase)
- ARHGEF28 (Rho guanine nucleotide exchange factor 28)
- DGKG (diacylglycerol kinase gamma)
- AKAP13 (A-kinase anchoring protein 13)
- PRKCA (protein kinase C alpha)
- DGKA (diacylglycerol kinase alpha)
- PRKD3 (protein kinase D3)
- PLCB4 (phospholipase C beta 4)
- PLCB3 (phospholipase C beta 3)
- DGKD (diacylglycerol kinase delta)
- CEL (carboxyl ester lipase)
- LIPC (lipase C, hepatic type)
- PRKCH (protein kinase C eta)
- ARHGEF2 (Rho/Rac guanine nucleotide exchange factor 2)
- PNPLA3 (patatin like domain 3, 1-acylglycerol-3-phosphate O-acyltransferase)
- VAV2 (vav guanine nucleotide exchange factor 2)
- PLCD4 (phospholipase C delta 4)
- DGKE (diacylglycerol kinase epsilon)
- UNC13A (unc-13 homolog A)
- PLCB2 (phospholipase C beta 2)
- MOGAT1 (monoacylglycerol O-acyltransferase 1)
- TRPC3 (transient receptor potential cation channel subfamily C member 3)
- PLPP3 (phospholipid phosphatase 3)
- ROCK2 (Rho associated coiled-coil containing protein kinase 2)
- PNLIPRP1 (pancreatic lipase related protein 1)
- CHPT1 (choline phosphotransferase 1)
- AWAT1 (acyl-CoA wax alcohol acyltransferase 1)
- DGAT1 (diacylglycerol O-acyltransferase 1)
- LIPE (lipase E, hormone sensitive type)
- RASGRP4 (RAS guanyl releasing protein 4)
- PLCE1 (phospholipase C epsilon 1)
- PLCG2 (phospholipase C gamma 2)
- DEF8 (differentially expressed in FDCP 8 homolog)
- CDC42BPA (CDC42 binding protein kinase alpha)
- DGAT2L6 (diacylglycerol O-acyltransferase 2 like 6)
- ROCK1 (Rho associated coiled-coil containing protein kinase 1)
- CDC42BPG (CDC42 binding protein kinase gamma)
- LIPF (lipase F, gastric type)
- CDS2 (CDP-diacylglycerol synthase 2)
- PLCG1 (phospholipase C gamma 1)

Link: http://www.hmdb.ca/metabolites/HMDB56275
